Malignant neoplasm of upper lobe, bronchus or lung
Homo sapiens, DisGeNET, all sources

UMLS: C0024624
Class: Neoplastic Process

Score 0.1 to 0.3 (7):
- FGF9 (fibroblast growth factor 9)
- FOXM1 (forkhead box M1)
- HP (haptoglobin)
- KRAS (KRas proto-oncogene, GTPase)
- PTGS2 (prostaglandin-endoperoxide synthase 2)
- ROBO1 (roundabout guidance receptor 1)
- XPC (XPC complex subunit, DNA damage recognition and repair factor)
